Organism: Homo sapiens
Source: Harmonizome dataset GDSC Cell Line Gene Expression Profiles
Set type: cell line
Association: gene-cell line associations by differential expression of gene across cell lines
Measurement: gene expression by microarray

High expression (348):
LYRM2, KAT6B, PPP2R2D, MAP2K4, RPP38, PIGC, HMGN4, ASCC1, SNAPC5, PCBP1, CD2BP2, SNX3, AP4M1, PPCS, NOP10, NRCAM, MDN1, HTR2A, LIPT1, CLIP4, RNASEH1, SPG21, MED7, MRPL15, LCMT2,
HOXA2, HOXA4, RORB, GAGE3, WNT2, NDUFA6, PBX3, MRPL35, GOT1, HMOX2, STAU2, CNTN1, NOS3, NOL9, CBFB, DOLK, SNAPC2, CHRNA9, MTIF2, MAML1, SPR, ABRAXAS2, GAGE7, CCDC121, CCDC106,
ORC3, GLRB, BUD31, TERF2, PEX12, MTO1, DYNLL1, FABP2, CASP8AP2, CTSK, ABT1, NIF3L1, B3GNT4, ITSN1, DLD, NIT1, RRAGD, RNF14, EGLN1, MRFAP1L1, POGK, CEP104, BTBD1, FASTKD2, EGR4,
ZFY, NDUFAF1, DNM3, KREMEN2, PRR7, FES, IGF1R, COLEC11, GTF2E2, ATP6V1C1, GTF2H5, RPP25, PSME3IP1, MAGEA10, RABIF, MBD5, POLR2B, POLR2D, NR5A2, UQCR10, ZNF318, DDX43, NUDT2, AKAP11, FBXL15,
COX10, COX7A2, XPO7, ZFYVE26, POLR3E, DDX28, LRRC47, AARS1, GEMIN6, MMRN1, RBM34, MFN2, PTGER1, PLCXD1, SLC35A1, DYNC1I1, THAP11, ACO2, TMEM11, TMSB4Y, RSPH6A, HEMK2, OR10H3, ZNF32, CLPX,
MAP3K7, ARNT, PTCD1, SMAP1, RND3, ORC4, PIGV, GDF9, MRPL46, KLF10, RAD51B, SELE, BOLA1, FTCD, ANKLE2, CEND1, UNC50, THAP1, PARD6A, UBIAD1, WAPL, ELK1, LILRA3, NEU1, NUFIP1,
COA3, HK3, UFC1, LSM1, ALAS2, HPS1, RAB29, SLC61A1, IMMT, SURF2, KBTBD2, SNX7, RAB3GAP1, GP5, POP7, HOXB6, ETF1, ZNF354A, COX5B, ORC5, COMMD1, TRRAP, MID1, GAPVD1, CPSF6,
ADCK2, SEPHS2, CHFR, TM9SF4, BCL7C, PARD3, EXOC1, TAS2R1, ZNF140, ATXN2, COX7A2L, MST1L, E2F6, CIB2, RBMS3, SPART, MAK16, CCN2, HEY1, DBP, TOR1B, SLC38A2, PPP1R8, TAF7, MRPL40,
IARS1, RDH14, TBKBP1, MFAP1, CBLL1, QTMAN, ATP5PO, TTC31, NFKBIL1, ELP3, STAMBP, PDPR, CDKL3, UBE4B, UBFD1, NME4, TRIM52, CCDC9, PDGFC, MRPS12, CLDN10, PTHLH, GGPS1, NIPA2, ALDH1A1,
HBP1, MRPS28, DCTN5, HSD17B14, ZNF263, ERLIN1, MBTPS1, DRD4, HARS1, DUSP12, MOGS, MICU1, GPATCH3, MRPS16, DUSP11, EMG1, LIG3, MAP3K12, NFIB, THAP3, DUX1, OAZ3, RWDD2A, PRSS12, DCLRE1A,
MAP1LC3B, SGCG, CLCN5, COQ9, TMEM126B, DHODH, PRG3, SAGE1, WDR77, AKAP6, HAX1, ITFG1, TMEM168, DLX2, ZNF280A, ATMIN, TSC22D4, CDK11B, TAF5L, BCL7B, SIRT1, ANGEL2, PWWP2A, DSC1, GHRHR,
MYL3, TEKT2, H3-4, LAMTOR2, PDCD11, MLYCD, SYNGR3, SNCA, MAGEA5P, GALNT10, CDR1, MRPS11, DNAJC8, DNAJA4, CAPZA2, TYW1, RRAGC, SUPV3L1, ATPAF2, CNOT1, SOX2, SLC24A1, PEX13, DNAJC16, EPOR,
SMC6, RNF185, ACP1, WBP4, ZNF674, ERLIN2, CSAG2, SNX19, XKR8, IRS4, ANAPC1, SENP6, DNAJA2, RER1, GSC2, ARL5A, HOXB5, RAB11FIP2, MPV17, YTHDF2, ABI2, MYF5, NAB2, TAF1B, POU4F3,
ZG16, ANXA1, ICAM5, ACTR2, SIAH1, TEX15, RGS4, KCNG2, CCT6B, RRS1, NAT2, TOPORS, HEATR3, TBCE, BTN2A1, SLC1A7, ENO3, PRPSAP2, RBBP6, DELE1, KDM4A, TRIP4, A4GNT

Low expression (158):
RAB1B, ACTL6A, INHBC, SDC4, HNRNPL, AVPR1A, POLA2, ARR3, IER5, RABGGTB, SSR3, MEGF8, ACVR2B, HK2, KLC1, SGTA, IRF2, MACROH2A1, ZNF117, CLDN15, RSF1, YIF1A, TKT, SLC2A5, MTERF1,
PCNA, CDADC1, PDK4, PLK3, SLC4A7, CPAP, AIP, NDE1, ZNF675, SP4, FUT6, CERT1, ORC1, DTNA, HCG18, ROBO2, SLC31A1, PRIM2, IRS1, MTHFD1, CALM1, TSKU, SUV39H2, ZHX2, TBC1D22A,
PSME2, TFRC, PGF, NOL12, HNRNPDL, SGK1, HIF1A, FARP2, SNRPB, YEATS4, ZNF8, SERPINB1, BAX, ZHX3, ZSCAN16, IL1RAP, IGFBP6, NMI, RUNX1, SNAP25, MICALL2, NONO, CEACAM3, WEE1, SEPTIN9,
CRYBG1, UBOX5, MFNG, P4HTM, ERCC2, SLC6A2, WWTR1, QTRT1, ARHGAP24, PIH1D1, DYM, KRT8, COL13A1, SMARCA4, BZW2, CSRP1, SEZ6L, UGDH, TRIOBP, TUBA4B, RNASEL, PTCRA, S100A10, COPE, BFSP1,
ZNF106, CRIM1, ZNF440, KTN1, PIN1, OXCT1, DAP, ACTN4, RHOBTB2, SIK1, CYP2U1, E2F1, TBCA, MCAM, KRT18, VDR, TBL3, DCAF1, DGCR5, CAST, DHTKD1, MMD, SPPL2B, ABTB2, DYNC1I2,
ASIC3, TEP1, PGRMC2, DNPEP, CDK2AP2, AGO4, NABP2, HAMP, LIMK1, CCL2, SREK1, GRWD1, MED15, PTPN1, SHPK, TRIP6, SMS, LPAR2, CA1, PPME1, XRCC2, GPX1, NOSIP, PECR, TECPR2,
NUMA1, IFI16, SCP2, SLC27A3, NUBPL, COL11A2, CYP17A1, SETD6

Gene set: SBC-5
